# WAY-643568

Organism: Homo sapiens
Source: Probes & Drugs

Targets (4):
- TSHR (thyroid stimulating hormone receptor): biochemical pActivity 4.6
- HPGD (15-hydroxyprostaglandin dehydrogenase): biochemical pActivity 4.6
- KDM4E (lysine demethylase 4E): biochemical pActivity 4.45
- POLB (DNA polymerase beta): biochemical pActivity 4.4
